vulvar disease
Caenorhabditis elegans, Alliance of Genome Resources disease annotations

A female reproductive system disease that is located in the vulva.

Identifier: DOID:2059
Synonyms: vulvar diseases
Parent terms: is a female reproductive system disease
Child terms with annotated genes: Vulvar Neoplasms (10)
Evidence codes: IEA electronic annotation

Associated genes (4):
- chk-2 (Serine/threonine-protein kinase chk-2): implicated via orthology, IEA based on CHEK2 (Hsa)
- chkr-2 (non-specific serine/threonine protein kinase): implicated via orthology, IEA based on CHEK2 (Hsa)
- mlh-1 (DNA mismatch repair protein S5 domain-containing protein): marker via orthology, IEA based on MLH1 (Hsa)
- msh-2 (DNA mismatch repair proteins mutS family domain-containing protein): marker via orthology, IEA based on MSH2 (Hsa)

Further genes annotated to more specific terms (10):
- akt-1 (Serine/threonine-protein kinase akt-1)
- akt-2 (Serine/threonine-protein kinase akt-2)
- cdc-25.1 (M-phase inducer phosphatase cdc-25.1)
- cdc-25.2 (M-phase inducer phosphatase;M-phase inducer phosphatase cdc-25.2)
- cdc-25.3 (M-phase inducer phosphatase cdc-25.3)
- cdc-25.4 (M-phase inducer phosphatase)
- ftt-2 (14-3-3 domain-containing protein;14-3-3-like protein 2)
- par-5 (14-3-3 domain-containing protein;14-3-3-like protein 1)
- zmp-5 (Peptidase metallopeptidase domain-containing protein)
- zmp-6 (Peptidase metallopeptidase domain-containing protein)
